Set: PMC5805379 F3
Species: Homo sapiens
Database: Enrichr library PFOCR Pathways 2023
Study: PMC5805379
Set type: genes read from a pathway figure of a published paper
Resource: https://pfocr.wikipathways.org/

Genes (10):
- C3 (complement C3)
- C4A (complement C4A (Chido/Rodgers blood group))
- C4B (complement C4B (Chido/Rodgers blood group))
- C5 (complement C5)
- C6 (complement C6)
- C9 (complement C9)
- CP (ceruloplasmin)
- CR1 (complement C3b/C4b receptor 1 (Knops blood group))
- CR2 (complement C3d receptor 2)
- TCN1 (transcobalamin 1)
